Flemming body
Xenopus tropicalis, Gene Ontology annotations

A cell part that is the central region of the midbody characterized by a gap in alpha-tubulin staining. It is a dense structure of antiparallel microtubules from the central spindle in the middle of the intercellular bridge.

Identifier: GO:0090543
Parent terms: is a cellular anatomical structure; part of midbody
Aspect: cellular component
Evidence codes: IEA electronic annotation

Genes annotated directly: located in, IEA (6):
- arf6 (ADP-ribosylation factor 6)
- arf6.2 (ADP-ribosylation factor 6)
- cep55 (centrosomal protein 55kDa)
- exoc1 (exocyst complex component 1)
- kif23 (kinesin family member 23)
- pdcd6ip (programmed cell death 6 interacting protein)
